Set: positive regulation of cell death (GO:0010942)
Species: Drosophila melanogaster
Database: FlyEnrichr library GO Biological Process GeneRIF
Set type: genes linked to the term through PubMed papers that mention both

Genes (19):
14-3-3epsilon, 192347, Buffy, Cdk1, Debcl, Diap1, dom, EcR, Ets21C, fz, how, mib2, Nf-YB, p115, robo2, sli, Stat92E, TBPH, mTor
